Organism: Caenorhabditis elegans
Source: Alliance of Genome Resources curated wild-type expression

Genes expressed here (4):
- ten-1 (EGF-like domain-containing protein;Teneurin-1;Tox-GHH domain-containing protein): (Nematoda Life Stage, in situ reporter) PMID:15936327
- unc-130 (Forkhead box protein unc-130): (Nematoda Life Stage, immunohistochemistry) PMID:11018015
- egl-18 (Putative transcription factor egl-18): (Nematoda Life Stage, in situ reporter) PMID:11532911
- elt-6 (Transcription factor elt-6): (Nematoda Life Stage, in situ reporter) PMID:11532911

Structure: ABplaapapp
embryonic cell
Identifier: WBbt:0006586
Parent terms: is a embryonic cell
